# Extrapulmonary bronchus_CT1_tuft cell

Organism: Homo sapiens
Source: Harmonizome dataset HuBMAP ASCT+B Augmented with RNA-seq Coexpression
Set type: cell type
Association: gene-cell type associations from curated genetic association studies
Measurement: association by various assays and literature curation

Genes (9):
ASCL2, CDH1, DCLK1, ELF3, EPCAM, FXYD3, POU2F3, TRPM5, TSPAN1
